Organism: Homo sapiens
Source: miEAA, GO Annotations indirect mature

microRNAs (1):
hsa-miR-615-3p

microRNA set: positive regulation of telomeric loop disassembly (GO:1904535)
